GO term: 3',5'-cyclic-GMP phosphodiesterase activity
Species: Xenopus laevis
Database: Gene Ontology annotations
Description: Catalysis of the reaction: 3',5'-cyclic GMP + H2O = GMP + H+.
Identifier: GO:0047555
Synonyms: 3',5' cyclic-GMP phosphodiesterase activity; cGMP phosphodiesterase activity; cGMP-specific phosphodiesterase activity; cyclic GMP phosphodiesterase activity; guanosine cyclic 3',5'-phosphate phosphodiesterase activity
Parent terms: is a 3',5'-cyclic-nucleotide phosphodiesterase activity
Child terms with annotated genes: calmodulin-activated dual specificity 3',5'-cyclic-GMP, 3',5'-cyclic-AMP phosphodiesterase activity (1)
Aspect: molecular function
Evidence codes: IEA electronic annotation

Genes annotated directly: enables, IEA (6):
- pde5a.S (phosphodiesterase 5A S homeolog)
- pde6h.L (phosphodiesterase 6H L homeolog)
- pde9a.S (phosphodiesterase 9A S homeolog)
- pde6h.S (phosphodiesterase 6H S homeolog)
- pde6g.S (phosphodiesterase 6G S homeolog)
- pde11a.S (phosphodiesterase 11A S homeolog)

Further genes annotated to more specific terms (1):
pde1a.L
